microRNA set: basal dendrite (GO:0097441)
Species: Rattus norvegicus
Database: miEAA, GO Annotations indirect mature

microRNAs (3):
- rno-miR-350
- rno-miR-26a-5p
- rno-miR-181d-3p
